Organism: Escherichia coli K-12
Source: Gene Ontology annotations
Aspect: molecular function
Evidence codes: IEA electronic annotation

Genes annotated directly (1):
- serA: enables, IEA

GO term: (R)-2-hydroxyglutarate (NAD+) dehydrogenase activity
Catalysis of the reaction: (R)-2-hydroxyglutarate + NAD+ = 2-oxoglutarate + NADH + H+.
Identifier: GO:0120568
Parent terms: is a oxidoreductase activity, acting on the CH-OH group of donors, NAD or NADP as acceptor; is a (R)-2-hydroxyglutarate dehydrogenase activity
